Set: bone remodeling disease
Species: Homo sapiens
Database: Harmonizome dataset DISEASES Curated Gene-Disease Association Evidence Scores
Description: A bone disease that results_in formation or resorption abnormalities located_in bone. (Human Disease Ontology, DOID_0080005)
Set type: disease
Association: gene-disease associations by integrating evidence from manual literature curation
Measurement: association by literature curation

Genes (22):
- IKBKG (inhibitor of nuclear factor kappa B kinase regulatory subunit gamma)
- CA2 (carbonic anhydrase 2)
- ANKH (ANKH inorganic pyrophosphate transport regulator)
- TNFSF11 (TNF superfamily member 11)
- SQSTM1 (sequestosome 1)
- MIR4315-1 (microRNA 4315-1)
- EXT1 (exostosin glycosyltransferase 1)
- TNFRSF11B (TNF receptor superfamily member 11b)
- CYP27B1 (cytochrome P450 family 27 subfamily B member 1)
- CLCN7 (Cl-/H+ antiporter 7)
- TNFRSF11A (TNF receptor superfamily member 11a)
- TGFB1 (transforming growth factor beta 1)
- OSTM1 (osteoclastogenesis associated transmembrane protein 1)
- ITGB3 (integrin subunit beta 3)
- LRP5 (LDL receptor related protein 5)
- TRPS1 (transcriptional repressor GATA binding 1)
- TCIRG1 (T cell immune regulator 1, ATPase H+ transporting V0 subunit a3)
- VDR (vitamin D receptor)
- SOST (sclerostin)
- MIR4315-2 (microRNA 4315-2)
- EXT2 (exostosin glycosyltransferase 2)
- SNX10 (sorting nexin 10)
